TBC1D3F (Homo sapiens): relations recorded in curated interaction databases

TBC1D3F interacts with CLIC3 (IntAct) [PMID 32296183]; TBC1D3 (IntAct/BioGRID) [PMID 26186194, 28514442]; TBC1D3C (IntAct) [PMID 28514442]; WDR83 (BioGRID) [PMID 33961781]; YWHAE (BioGRID) [PMID 20936779]; ZRANB1 (IntAct) [PMID 32296183].